Organism: Homo sapiens
Source: Enrichr library Orphanet Augmented 2021
Set type: genes associated with a disease
Resource: http://www.orphadata.org/

Genes (101):
CFHR2, TAT, C8B, FGB, C6, TM4SF4, IGFBP1, FGL1, FGA, MBL2, SLC28A1, CPB2, UGT1A9, F13B, SLC22A7, AGXT2, CFHR5, UGT2B27P, SERPINA11, AHSG, PON1, AKR1C4, LBP, CRP, NPC1L1,
APOA2, UGT2B7, SLC2A2, SLC17A3, SLCO1B1, SERPINA4, KNG1, GSTA2, FGG, GJB1, ITIH2, VTN, RBP4, UGT2B10, HAO2, NR1H4, SERPINA7, APOA1, MAT1A, APOH, F9, SLC17A2, BAAT, UGT2A3, SLC39A5,
GOLT1A, FABP1, SAA4, PON3, SLC17A1, SERPINC1, GC, HNF4A, F7, F11, AFM, APCS, HABP2, APOC3, PROC, NAT8, HPX, ADH6, C3P1, SERPINA6, NR0B2, F2, TM4SF5, A1CF, SLC25A47,
ITIH1, FETUB, PRODH2, HNF1A, ABCG8, C8A, HGD, OTC, SERPINA5, ANGPTL8, ALB, PLA2G12B, UGT1A4, AMBP, HAO1, UGT2B4, APOA5, TTR, HMGCS2, GBA3, ABCC6P1, PAH, SMLR1, SERPINF2, APOB,
CPN1

Set: Corticosteroid-binding globulin deficiency ORPHA:199247
